DNA-templated transcription
Bos taurus, Gene Ontology annotations

The synthesis of an RNA transcript from a DNA template.

Identifier: GO:0006351
Synonyms: DNA-dependent transcription; transcription, DNA-dependent; transcription, DNA-templated
Parent terms: is a RNA biosynthetic process; part of gene expression
Child terms with annotated genes: promoter clearance during DNA-templated transcription (5); DNA-templated transcription initiation (140); DNA-templated transcription termination (27); DNA-templated transcription elongation (59); transcription by RNA polymerase I (25); transcription by RNA polymerase II (200); transcription by RNA polymerase III (36); mitochondrial transcription (10); mRNA transcription (24); snRNA transcription (13); rRNA transcription (10); tRNA transcription (6); miRNA transcription (1); piRNA transcription (1)
Aspect: biological process
Evidence codes: IEA electronic annotation; ISS sequence or structural similarity

Genes annotated directly: involved in, IEA (253):
A0A3Q1LVV9, A0A3Q1LYQ0, A0AAA9SV49, A0AAF6ZNZ9, AR, ARID1A, ARID1B, ARID2, ARID3A, ARID3B, ARID3C, ARID4A, ARID4B, ARID5B, BHLHE41, CAMTA2, CBFA2T2, CBFA2T3, CCNH, CEBPA, CEBPB, CEBPD, CEBPE, CEBPG, COL4A2,
CREB1, CREBBP, DIDO1, DMTF1, DNAJC2, DR1, E2F1, ELF2, ELF3, ELF4, ELK1, ELK3, ELK4, EP300, ERF, ERFL, ERG, ESRRA, ESRRB, ESRRG, ETS1, ETS2, ETV2, ETV3, ETV3L,
ETV4, ETV5, FEV, GABPA, GCM1, GCM2, GPBP1, GPBP1L1, GTF2E2, GTF2H1, GTF2H2, GTF2IRD1, HELT, HES1, HES2, HES4, HES5, HES6, HES7, HEY1, HEY2, HEYL, HINFP, HIRA, HNF4A,
HNF4G, HOXA9, HOXB9, HOXC9, HOXD3, HOXD9, INO80, IRF1, IRF2, IRF4, IRF5, IRF7, IRF8, IRF9, JARID2, KDM4A, KDM4B, KDM4C, KDM5A, KDM5B, KDM5C, KLF4, LIN9, LOC112445119, LOC524768,
LOC536229, LOC785568, MEF2A, MEF2B, MEF2D, MIDEAS, MIER1, MIER2, MIER3, MORF4L1, MORF4L2, MSL3, MTA1, MTA2, MTA3, MYB, MYBL1, MYBL2, MYSM1, NCOR1, NCOR2, NFAT5, NFIA, NFIC, NFIL3,
NFIX, NFYA, NKX2-8, NR1D2, NR1H3, NR1H4, NR1I2, NR1I3, NR2C1, NR2C2, NR2E1, NR2E3, NR2F6, NR3C1, NR3C2, NR4A3, NR5A2, NR6A1, PAX1, PAX2, PAX3, PAX4, PAX5, PAX8, PAX9,
PGR, PHF3, POLR1A, POLR1B, POLR1C, POLR1D, POLR1E, POLR1F, POLR1H, POLR2A, POLR2B, POLR2C, POLR2E, POLR2F, POLR2G, POLR2H, POLR2I, POLR2J, POLR2K, POLR2L, POLR3A, POLR3B, POLR3C, POLR3E, POLR3H,
POLR3K, POLRMT, POU1F1, POU2AF1, POU2AF2, POU2AF3, POU2F1, POU2F2, POU2F3, POU3F1, POU3F2, POU3F3, POU3F4, POU4F1, POU4F2, POU4F3, POU5F1, POU6F1, POU6F2, PPARA, PPARD, PPARG, PROX2, RARA, RARB,
RARG, RBM15, RBM15B, RCOR1, RCOR2, RCOR3, RELA, RERE, RFX1, RFX3, RFX5, RFX6, RFX7, RORA, RORB, RORC, RUNX1, RUNX1T1, RUNX2, RUNX3, RXRA, RXRB, SCAI, SGF29, SIM1,
SIM2, SMAD1, SNAPC4, SPDEF, SPEN, SPI1, SPIB, SPOCD1, SRF, TAF4, TAF4B, TCEA1, TCEA2, TCEA3, TCEANC, TCEANC2, TEAD4, TERF1, TERF2, THRA, THRB, TRERF1, VDR, XAB2, ZFPM1,
ZFPM2, ZNF541, ZZZ3

Genes annotated directly: involved in, ISS (4):
NR4A2, MLF1, SCX, THAP1

Further genes annotated to more specific terms (222):
RRN3, TRMT112, ZNF768, GTF3C2, E1BAB2, APEX1, ARRB2, TCOF1, ERCC2, SMARCA4, AICDA, PCID2, POLR3F, GLYR1, TAF2, GTF2A2, TBPL2, SUPT3H, GTF3C3, F1MKV5, NELFA, RAD54L2, TAF3, SMARCB1, CDK9,
POLR3G, GTF2A1L, INTS11, OGG1, ZNHIT1, NELFB, ELOB, GTF2A1, G3MXN8, BRF1, TAF11, ELOA, ASF1B, RPRD1B, VPS72, LOC511494, MACROH2A1, GTF2H4, GTF2H3, INTS12, ANG, SKIC8, TAF1B, MED4, DPY30,
ESR1, POLR3D, BRD2, CDK12, POLR2D, KAT7, NCBP2, INTS3, TAF13, G3N1X6, CTR9, CTCFL, INTS9, TFAM, ELL3, ERCC3, TAF7L, ZBTB1, BTBD18, SIRT7, ATAD2B, ELOC, TAF8, MYOCD, GTF2E1,
SUPT6H, MEN1, CRCP, ICE1, EAF1, PAF1, FAM47E, TET2, HLTF, TFB2M, GTF3C6, EDN1, MTERF2, WBP2, TAF7, POLR3GL, TTF2, MRPL12, RPRD1A, PCF11, AFF2, TFB1M, TET1, SSU72, ELOF1,
APOBEC1, TOX4, NOC2L, SNAPC5, ASH2L, ATF4, USP21, DDX5, GTF3C1, HIPK3, SPHK2, TAF1C, TAF9, MNAT1, GTF2F1, PPP2CA, TEFM, EAF2, G3X796, INTS1, ARMC5, ATAD2, TBPL1, NCBP1, NFKBIZ,
DRAP1, SUPT16H, KAT8, TAF1, RSF1, AFF3, INTS4, LOC112445820, SUB1, PPP1CA, DDX21, TBP, POLR2M, G3N2I6, POLR1G, INTS14, INTS15, GTF2B, MAZ, PHF2, SLC25A33, NCOA1, CDC73, PRMT5, SSRP1,
LOC100300042, S100A10, INTS13, TAF6L, LEO1, TTF1, F1MP59, KMT2A, MED1, SETX, GTF3C4, WDR5, E1BJ20, TAF9B, ATF2, SNAPC2, SNAPC3, TAF1A, EPOP, BDP1, PRDM4, TAF6, LDB1, G3N2A6, SETD2,
LIPE, TAF12, LOC112442960, FOXO3, GTF2H5, USP15, INTS7, BRF2, ENY2, SPTY2D1, TAF10, CAVIN1, GTF3C5, MARS1, LOC132343864, GTF2F2, SMN2, PRMT3, TAF5, LOC112441635, GTF2I, ICE2, FOXE3, RBBP5, MED16,
RBM14, DDX17, RPAP1, XRN2, USPL1, LOC101906592, ZC3H8, BRD7, RPAP2, BRD3, ELL2, ELL, ASF1A, SMARCD1, NELFCD, SUPT4H1, INTS6, APOBEC2, SUPT5H, EREG, SMARCA5, RBMXL2
